Organism: Danio rerio
Source: FishEnrichr library GO Biological Process GeneRIF Predicted zscore
Set type: genes predicted for the term from their co-expression with genes already linked to it

Genes (132):
actl6a akap12b alcamb apela arf1 asb11 bmp2b ccnd1 cdkn1ca cdx1a cdx4 cenpw cers2b chd7 chrd crabp2b ctcf cyp26a1 ddx27 ddx39ab dhfr dhx16 dkc1 dld dlx3b
dpy30 dvl2 efnb2b eif4ebp3l elavl1a esco2 etv4 etv5b ezh2 fbl fgf3 fgf8a fgfr1a foxh1 foxi1 fzd7a gar1 gata6 gbx1 gpc4 greb1 gsc gspt1l hcfc1a hdac1
her1 her5 her7 her8a hes3 hes6 hoxb1a hspb1 id1 irx7 ism1 kri1 lamb1a lft1 meox1 mespba metap2b msgn1 mych myf5 ncaph nipblb nkx2.7 nog1 nolc1
nom1 nop10 nucleolin nusap1 nxt2 olig4 otx2a panx1a pcna pes1 pip5k1aa plrg1 polr1d pou5f3 prim1 psenen rac1a rap1aa rarab rax ripply1 ror2 ruvbl2 ryk sae1
sall4 selenoh sfrp1a slc16a1b slc43a1a smarca4a smo snai1a snu13b snw1 sox11b sox19a sp5l ssrp1a stm tbx16 tbx16l tbxta tdgf1 tp53 utp25 vangl2 vox vrtn wee1
wnt11 wnt3a wnt5b wnt8a yap1 ybx1 znfl1

Gene set: axial mesoderm morphogenesis (GO:0048319)
